Disease: Joint Tuberculosis
Species: Homo sapiens
Database: DisGeNET, all sources
UMLS: C0022415
Class: Disease or Syndrome

Score below 0.1, mostly text-mined (6):
- MT1JP (metallothionein 1J, pseudogene)
- RHOF (ras homolog family member F, filopodia associated)
- NCAPG2 (non-SMC condensin II complex subunit G2)
- RNF34 (ring finger protein 34)
- IFNG (interferon gamma)
- TNF (tumor necrosis factor)
